SEMA3A (Homo sapiens): relations recorded in curated interaction databases

SEMA3A interacts with CHAF1A (HPRD) [PMID 16826239]; CHEK2 (HPRD) [PMID 12441400]; DISC1 (IntAct/BioGRID) [PMID 29961565]; EMID1 (BioGRID) [PMID 33961781]; KCND3 (BioGRID) [PMID 24963029]; LSM8 (HPRD) [PMID 15231747]; MCM2 (HPRD) [PMID 12614612]; MCM3 (HPRD) [PMID 12614612]; MCM7 (HPRD) [PMID 12614612]; MEN1 (HPRD) [PMID 15374998]; MKRN2 (BioGRID) [PMID 32460013]; NRP1 (BIND/DIP/BioGRID/HPRD) [PMID 10498602, 10520994, 11886873, 15550623]; ORC1 (HPRD) [PMID 10523313]; ORC2 (HPRD) [PMID 10523313, 12614612]; ORC3 (HPRD) [PMID 12441400]; ORC4 (HPRD) [PMID 10523313]; ORC5 (HPRD) [PMID 10523313]; ORC6 (HPRD) [PMID 10523313]; SEMA3B (HPRD) [PMID 10196546]; SEMA3C (BioGRID) [PMID 33961781]; TGOLN2 (BioGRID) [PMID 35696571]; TRDN (HPRD) [PMID 10373557, 10523313]; TRIM67 (BioGRID) [PMID 36215168].
SEMA3A is in a complex with NRP1 (CORUM) [PMID 10520994]; PLXNA1 (CORUM) [PMID 10520994].